Organism: Homo sapiens
Source: ChEA3 tissue library, endocrine glands
Content: genes co-expressed with the factor in samples of this tissue

Co-expressed genes (300):
CCPG1, RP11-303G3.6, RP11-495P10.10, ENPP7P4, RP11-382B18.5, RNY4P13, MRPL35P3, RP11-403I13.4, DEFB109A, RP11-23J9.6, CTD-2547E10.6, ANKRD62P1, BMS1P3, BP-2171C21.2, RP3-465N24.5, AC096579.13, CXorf51B, RP11-369J21.13, PPP1R2B, DEFB109D, RP5-937E21.8, RP1-172N19.1, ADAM7, RP11-73B2.6, CAPN3,
SLC25A24P1, RP11-322N21.2, PARP4P3, FAM236A, RP11-206L10.8, ZNF705A, CCDC179, ZNF705EP, PRB3, RP11-402G3.3, NBPF5P, RPSAP41, DDN, DEFB109B, XXBAC-BPG32J3.20, RP11-266K4.1, ENPP7P3, ENPP7P1, TRBV27, XX-FW81066F1.2, AC007875.2, RP11-794P6.2, RP11-402G3.5, TSSK1B, C16orf82,
RPS21P4, TDH, UGT2B17, CALML3, RP11-84A14.6, RP11-96L14.8, RNASE11, PGBD4P3, HSFY2, AC010547.9, TP53TG3, RP5-905H7.10, RP11-141C7.2, PPP1R2P1, RP11-141C7.5, RP11-249L12.1, TRGV2, BMS1P21, CLDN34, RP11-343C2.7, HCG27, RP11-645C24.4, PFN1P6, RP11-23J9.7, ZNF512,
TEX21P, SAA2-SAA4, CTD-2313N18.7, BMS1P4, GUCY2C, PRSS51, H3-4, AC092835.2, RPL23AP1, CATSPERZ, RNF2P1, RP11-204M4.2, RP11-403F21.4, IFNG, TUBA3C, ALG1L2, RP11-903H12.5, PPP1R2, LY6L, PPP1R2P2, OR2C3, RPSAP65, SCAMP1, RP11-322E11.6, RP11-746M1.2,
ATXN3L, RP11-27I1.4, IFITM4P, GREP1, KIAA0040, AC098826.5, CTD-2285G11.1, OR6E1P, TRPC5OS, CYP4F25P, ADAM5, SPINK7, MED28P7, TRGV3, CDR1, RP11-368M16.7, CFAP99, RP11-248C1.3, AC090958.5, RP11-508N22.9, KIZ, RP11-119D9.4, MIPEPP3, RP11-262H14.11, RP11-551L14.8,
OFD1P6Y, REP15, RP11-104H15.12, RBBP4P2, ANTXRLP1, RBMY1A1, RP11-55J15.2, ULK4P1, MT1X, ANTXRL, RP11-131M6.1, SYNM, ANKRD18DP, IL21, TEX12, MCHR2, RP11-50E11.2, SUGT1, RNASE4, LA16C-306E5.2, OR10R2, ALX3, ZBTB32, OR10R3P, MICE,
ACOT6, AC213203.1, CDIPTOSP, ZNF518A, CH17-472G23.1, RP11-702H23.2, HAPSTR1, DEFB131A, CLEC12B, NBPF4, HMGB1P35, AL450992.6, MMP12, PFN1P4, TTC4P1, KLRA1P, RP11-392E22.5, AC005779.2, MBL1P, TMEM202, TUBA3D, PCBP2, BMS1P7, RP11-451G4.2, RP11-236F9.2,
FRG2KP, COCH, C5orf67, RP11-123K3.4, SSPN, RP11-157L3.6, CASP8AP2, OR7E101P, CST13P, RP11-1223D19.2, GS1-259H13.13, RP11-408E5.4, RP11-403P17.5, RP11-506K19.1, AC009120.3, RP11-213G2.1, AC131097.4, RP13-33H18.1, ATP8A2P1, ADGRG3, SMURF2P1, AC007272.3, FXYD6-FXYD2, MAL2, DES,
RP11-295P9.13, RNASE2, DCAF8L2, PLGLB2, TMED11P, DNAJB8, PFN1P3, XXBAC-BPG181B23.6, IDI2, OR6F1, PRM2, CD99P1, LILRA3, TTC36, LDC1P, GS1-600G8.4, RP11-815J4.6, PDZK1P1, RP11-407P15.1, CFAP47, PTCHD3P1, RP4-777O23.3, ATE1OSP, MT1DP, ZCCHC18,
RP11-77K12.5, SPEM1, PARGP1, MGAM2, RP11-146B14.1, RP13-210D15.9, AP005242.1, CTD-2134P3.2, GRIP2, KCNJ10, LMAN1L, CYP4A26P, H3P4, NKAPP1, NUDT3, KRT89P, FAM90A26, CTB-161M19.2, RP11-307F22.2, RP13-210D15.4, STRIP1, CMTM2, AC027682.1, ANOS2P, RP11-611O2.3,
CTD-2666L21.1, CXorf49, CXorf49B, RP11-15B24.3, AC243790.1, AC018804.6, SVIL2P, RP11-100G15.10, RPL23AP51, BP-2189O9.2, IQCF5, LBX1, PFN1P10, RP11-553K23.2, SORD2P, ANG, POLDIP2, VXN, RP11-885B4.2, ZP3RP, TSSK2, DPYS, RP11-605P22.1, ULK4P2, C1QTNF9B,
VPS11, ADAD2, IGHE, OR14A2, MYLK4, BBOF1, OR5AK2, CCDC150P1, IGKJ2, ACSM5P1, PFN1P8, AC023908.1, RP11-43F13.1, OR5BT1P, ZNF337, RP11-265D19.6, OR7E12P, BOD1L2, FAM90A2P, CALHM6, STAC3, MYH1, RP11-672F9.1, AKAP4, ERLEC1P1

Transcription factor: ZFP90 (ZFP90 zinc finger protein)
